GO term: heart valve formation
Species: Bos taurus
Database: Gene Ontology annotations
Description: The developmental process pertaining to the initial formation of a heart valve from unspecified parts. This process begins with the specific processes that contribute to the appearance of the discrete structure and ends when the structural rudiment is recognizable.
Identifier: GO:0003188
Parent terms: is a anatomical structure formation involved in morphogenesis; part of heart valve morphogenesis
Child terms with annotated genes: aortic valve formation (1); atrioventricular valve formation (2); pulmonary valve formation (2); endocardial cushion to mesenchymal transition involved in heart valve formation (1)
Aspect: biological process
Evidence codes: ISS sequence or structural similarity

Genes annotated directly (1):
- SCX (scleraxis bHLH transcription factor): involved in, ISS

Further genes annotated to more specific terms (6):
GATA4, EFNA1, RHOA, GJA5, NOTCH1, TBX20
